cel-miR-1828
Caenorhabditis elegans, TargetScan Worm 6.2

Method: predicted from conserved seed matches in 3' UTRs; 8mer sites are usually the strongest, then 7mer-m8 and 7mer-A1

Predicted targets with a conserved site (38):
akir-1 asb-2 atp-1 C01G12.3 C04F12.8 C46G7.1 cct-6 clic-1 clik-2 cox-5A cox-6B eif-2gamma F45D3.2 F56A8.3 fox-1 glam-5 glb-16 hlh-11 K01D12.9 lag-1 lst-1 mrpl-19 nas-4 nlp-47 nyn-3
pqn-22 rad-51 rps-3A sec-24.2 T16G1.5 tba-1 tomm-70 ubr-4 unc-103 wdfy-2 Y51H7C.7 ZC190.4 ZK470.6
